TBX15 (T-box transcription factor 15)
Homo sapiens, TransmiR v3, literature

Activated microRNAs (1):
- hsa-mir-152: HEK-293T, ChIP; PMID 34663310
